NKX2-2
Homo sapiens, miEAA, miRTarBase mature

microRNAs (20):
hsa-miR-1181, hsa-miR-1227-5p, hsa-miR-128-1-5p, hsa-miR-128-2-5p, hsa-miR-26b-5p, hsa-miR-2861, hsa-miR-3151-5p, hsa-miR-4651, hsa-miR-5193, hsa-miR-608, hsa-miR-6089, hsa-miR-661, hsa-miR-6756-5p, hsa-miR-6762-5p, hsa-miR-6766-5p, hsa-miR-6791-3p, hsa-miR-6829-3p, hsa-miR-6845-5p, hsa-miR-9-5p, hsa-miR-92a-2-5p
